# ZNF792 (zinc finger protein 792)

Organism: Homo sapiens
Source: ChEA3 tissue library, hematopoietic
Content: genes co-expressed with the factor in samples of this tissue

Co-expressed genes (300):
RP11-56L13.6, RPL13P4, UBQLNL, CTB-20D2.1, STON1, RP11-548N1.1, AC068831.17, CD5, KHDC1L, ATP5MC2P3, CTC-339O9.2, SMARCE1P7, MTND4P6, PAWRP1, TLX3, ARHGEF19, KRT8P31, CBX1P1, SORL1, RP11-361M10.4, CEP95, RP1-228P16.1, TRBV5-1, FRMD8, STX12,
SYNGAP1, TERF1P2, SPRY2, IGSF8, LDLRAP1, SNX6, OXCT2P1, CDC25C, TPT1P12, APPL2, GABARAPL1, RPL30, REPS1, AFF4, ZNF805, TAS2R19, GATA2, RP11-131O15.2, RP11-252I14.1, OR8B1P, PHB1P2, NAT1, TM6SF1, RP11-524O24.2, FGF17,
GSDMD, IL27RA, DUSP7, TOP3B, ABCC1, KLF7P1, GRIK5, MSTN, ATP2C1, DCAF4L1, QRFP, TAGLN2, PNKD, AC080002.1, RPS10P18, DKKL1, RPS7P12, MED14, CSNK1A1L, TMEM238L, MTDH, MAL, SAR1AP3, CALHM2, CROCCP4,
CYCSP43, RGS20, MBOAT7, TPT1, RP11-472I20.6, RPL10A, TRBJ2-6, EEIG1, RP4-562J12.1, PEX11G, ARRB1, TMEM123, PAX9, MLNR, GIPC3, ANKRD50, EEF1G, RP11-582E3.4, OR7E5P, RPS27P1, MSTO1, ATP5MC2P4, PDLIM1, NELL2, RPL12,
CALCRL, CDC42P2, MSN, RALGDS, HOXB6, KIAA1958, SPNS2, RP11-405P11.1, SPINK8, SARAF, OR7E11P, AC007041.2, CRIP2, CYLD, RP11-336N8.1, SMIM17, NRBP2, AC019185.2, DUSP8, OPA1, IGHD3-10, RHOT1P3, SH3BGRL3, MTHFD2P7, MTURN,
DDX17, AC069063.2, RP11-760D2.13, TMEM196, ACTR1B, ESYT1, RPL9P32, RPL26, RP11-1099M24.8, PPAN-P2RY11, ESYT2, AFG1L, IGHD2-8, MCTP1, SPN, GNA15, BTF3P6, SAMD14, PBXIP1, ISYNA1, RNF31, MANEA, BMS1P4, FNTAP2, ST13,
RP11-274J7.3, ZC3H12C, ASPG, CPXM1, ANKRD49, RP11-488L18.4, PRKCQ, RUNX1, GNL1, HHEX, SHLD2P2, MPL, CCDC102B, EEF2, MAN1B1, PIEZO1, RIPK3, ITPRID2, C1orf226, RPS8, RP11-739N20.3, IGHD3-16, PIR, METTL8P1, SRSF5,
ZNF821, PTPN11, AC125232.1, RAB11FIP1P1, RPS23, NAP1L1, RPS4X, RPS10, DPRXP2, CTDSP2, RPL23AP36, CHPF2, IGHD3-9, UBE2E1, ARHGEF2, MEST, RPS3A, CCDC188, ATP11B, RPL7A, ETS2, H2AZP1, AC078899.4, HOXB4, STXBP3,
DUSP3, EEF1A1, STRN4, AKR7A2P1, RPL6, PKN1, NOTCH1, DCTN6, ITM2A, TRGV6, C1orf56, SEPTIN7P6, STAT5B, SEC31B, TET1, RP11-402G3.4, FAM86KP, RPL22, RP11-546B8.1, XXBAC-BPG248L24.12, RP11-807C20.2, SCRN1, CLIC1, RPS27, RPS27AP2,
RP3-395C13.1, RP11-302F12.2, USP20, MGAT4B, KDM5C, DIPK1B, LINC02694, RALGAPB, HNRNPA1P73, ASB16, RP11-123N4.4, TPM3, TGFB1, RP1-144F13.4, GRIFIN, ZNF768, SEPTIN6, UNC13D, LRRC37A13P, AC019084.7, RPL31, H2AC6, RPS2P5, F11R, EGFL7,
PRR36, PPP6R1, RAB27B, TNRC18, PTTG1IP, BIVM-ERCC5, RPS11, CMAHP, PLXND1, AIMP1P1, PAX7, GCSHP5, SREBF2, RP1-212G6.4, MADD, POLR1F, GCSAML, LAPTM4B, ARF3, PIAS3, DDAH2, KRT17P8, MLLT3, CKB, TMEM183A,
RPL7P57, RPL4, SFXN3, RPS25, HOXB3, RNF32, CLDN3, PRRC2A, LMNTD2, BTF3, GPR174, PBX2, ARRDC4, ZNF420, NRROS, AGTR1, ST3GAL4, RHOF, MEX3B, PACS1, MACROH2A1, RPL5P23, E2F6, CHST11, LUZP1
